Organism: Homo sapiens
Source: miEAA, TransmiR Transcription factors precursor

microRNAs (1):
hsa-mir-181a-1

microRNA set: ETV6/RUNX1
